Organism: Schizosaccharomyces pombe
Source: PomBase single-locus phenotype annotations

Genes whose perturbation gives this phenotype (7):
- amo1 (nuclear rim protein Amo1): amo1delta (deletion, microscopy) PMID:15797925
- for3 (formin For3): for3delta (deletion, microscopy) PMID:17085965
- pom1 (DYRK family cell polarity protein kinase Pom1): pom1delta (deletion, microscopy) PMID:14663827
- shk1 (PAK-like kinase Shk1): shk1-M460G (amino_acid_mutation, Not assayed or wild type, microscopy) PMID:19029336
- sid2 (serine/threonine protein kinase (NDR family) Sid2): sid2-250 (amino_acid_mutation, Not assayed or wild type, microscopy) PMID:9649519
- spg1 (GTPase Spg1): spg1-106 (amino_acid_mutation, Not assayed or wild type, microscopy) PMID:9649519
- tea1 (cell end marker Tea1): tea1delta (deletion, microscopy) PMID:14663827

Phenotype: activation of monopolar cell growth at either end
A regulation phenotype observed in the vegetative growth phase of the life cycle in which the activation of monopolar cell growth may occur at either the new or old end of the cell, instead of exclusively at the old end, following cell division. A population of cells with this phenotype has a 1:1 mix of cells initiating growth at the new end and cells initiating growth at the old end.
Identifier: FYPO:0001394
Synonyms: abnormal initiation of growth from either old or new end following cell division; activation of monopolar vegetative cell growth at either end
Parent terms: is a abnormal activation of monopolar cell growth
